Organism: Danio rerio
Source: Gene Ontology annotations
Aspect: biological process
Evidence codes: IEA electronic annotation

Genes annotated directly (1):
- fga (fibrinogen alpha chain): involved in, IEA

Further genes annotated to more specific terms (23):
washc5, tppp2, ckap5, ndel1a, slain2, clasp2, si:ch211-236d3.4, washc3, fhdc2, ttc17, haus2, diaph2, fmnl3, mzt1, zgc:66447, ube2s, tppp3, catip, si:ch211-218o21.4, tubgcp3, ndel1b, msrb2, cep192

GO term: protein polymerization
The process of creating protein polymers, compounds composed of a large number of component monomers; polymeric proteins may be made up of different or identical monomers. Polymerization occurs by the addition of extra monomers to an existing poly- or oligomeric protein.
Identifier: GO:0051258
Synonyms: protein polymer biosynthesis; protein polymer biosynthetic process; protein polymer formation
Parent terms: is a protein-containing complex assembly
Child terms with annotated genes: free ubiquitin chain polymerization (1); actin filament polymerization (10); microtubule polymerization (12)
